Compound: METHYLTHIOAMFETAMINE
Species: Homo sapiens
Database: Probes & Drugs

Targets (4):
- SLC6A2 (solute carrier family 6 member 2): biochemical pActivity 5.62; cellular pActivity 4.46
- SLC6A3 (solute carrier family 6 member 3): biochemical pActivity 5.51; cellular pActivity 4.64
- SLC6A4 (solute carrier family 6 member 4): biochemical pActivity 7.13; cellular pActivity 6.35
- MAOA (monoamine oxidase A): biochemical pActivity 6.65
